Signature: Ovarian_Crijns09_86Genes_OverallSurvival
Species: Homo sapiens
Database: GeneSigDB
Description: Table 2.  86-gene overall survival profile which discriminated between advanced stage serous ovarian cancer patients with unfavorable and favorable prognosis  Table 2 is combined with Supplementary Table S3 which give the Weights and Final Prediction Rule to Calculate the Predictive Index for a Sample Based on the Expression Signals of the Identified 86 Genes *%CV Support indicates the percentage of the cross-validation training sets in which the gene was selected. 100% means that the gene was selected in all of the cross-validated training
sets.
Tissue: Ovarian
Study organism: Human
Platform: Custom cDNA Array
Source paper: PMID 19192944, table21

Genes (78):
- AAK1 (AP2 associated kinase 1)
- ACSM1 (acyl-CoA synthetase medium chain family member 1)
- AIPL1 (AIP like 1 HSP90 co-chaperone)
- ATP5F1D (ATP synthase F1 subunit delta)
- BAX (BCL2 associated X, apoptosis regulator)
- BRSK1 (BR serine/threonine kinase 1)
- C1orf159 (chromosome 1 open reading frame 159)
- C1orf198 (chromosome 1 open reading frame 198)
- C1QTNF3 (C1q and TNF related 3)
- CACNA1B (calcium voltage-gated channel subunit alpha1 B)
- CACNG6 (calcium voltage-gated channel auxiliary subunit gamma 6)
- CCL28 (C-C motif chemokine ligand 28)
- CDH19 (cadherin 19)
- CDYL2 (chromodomain Y like 2)
- CES2 (carboxylesterase 2)
- CNTFR (ciliary neurotrophic factor receptor)
- CPE (carboxypeptidase E)
- CRYBB1 (crystallin beta B1)
- DDB2 (damage specific DNA binding protein 2)
- DELE1 (DAP3 binding cell death enhancer 1)
- DRC7 (dynein regulatory complex subunit 7)
- FEZ1 (fasciculation and elongation protein zeta 1)
- FGFBP1 (fibroblast growth factor binding protein 1)
- FGFR1OP2 (FGFR1 oncogene partner 2)
- FKBP7 (FKBP prolyl isomerase 7)
- GCM1 (GCM transcription factor 1)
- GNAZ (G protein subunit alpha z)
- HIPK1 (homeodomain interacting protein kinase 1)
- ITGB7 (integrin subunit beta 7)
- JAK2 (Janus kinase 2)
- KDELR2 (KDEL endoplasmic reticulum protein retention receptor 2)
- KLF12 (KLF transcription factor 12)
- KLHL7 (kelch like family member 7)
- KPLCE (KPRP N-terminal and LCE C-terminal like protein)
- KRT10 (keratin 10)
- KYNU (kynureninase)
- LRRC17 (leucine rich repeat containing 17)
- LRSAM1 (leucine rich repeat and sterile alpha motif containing 1)
- METTL4 (methyltransferase 4, N6-adenosine)
- MFAP2 (microfibril associated protein 2)
- MICOS10 (mitochondrial contact site and cristae organizing system subunit 10)
- MUTYH (mutY DNA glycosylase)
- MXD1 (MAX dimerization protein 1)
- NANOS1 (nanos C2HC-type zinc finger 1)
- NCR2 (natural cytotoxicity triggering receptor 2)
- ODF4 (outer dense fiber of sperm tails 4)
- OR10A3 (olfactory receptor family 10 subfamily A member 3)
- OR2AG1 (olfactory receptor family 2 subfamily AG member 1)
- OR4C15 (olfactory receptor family 4 subfamily C member 15)
- OR51B5 (olfactory receptor family 51 subfamily B member 5)
- OR51I1 (olfactory receptor family 51 subfamily I member 1)
- OR6F1 (olfactory receptor family 6 subfamily F member 1)
- OSGEPL1 (O-sialoglycoprotein endopeptidase like 1)
- OSM (oncostatin M)
- PKHD1 (PKHD1 ciliary IPT domain containing fibrocystin/polyductin)
- PLPP3 (phospholipid phosphatase 3)
- PPCDC (phosphopantothenoylcysteine decarboxylase)
- PRELP (proline and arginine rich end leucine rich repeat protein)
- PTCH2 (patched 2)
- PTPRN2 (protein tyrosine phosphatase receptor type N2)
- RIN1 (Ras and Rab interactor 1)
- RIT1 (Ras like without CAAX 1)
- SCO2 (synthesis of cytochrome C oxidase 2)
- SELENON (selenoprotein N)
- SIGLEC8 (sialic acid binding Ig like lectin 8)
- SMPD2 (sphingomyelin phosphodiesterase 2)
- SPATA13 (spermatogenesis associated 13)
- SPATA18 (spermatogenesis associated 18)
- SYT11 (synaptotagmin 11)
- TMEM45A (transmembrane protein 45A)
- TRO (trophinin)
- TRPV4 (transient receptor potential cation channel subfamily V member 4)
- TUBB4A (tubulin beta 4A class IVa)
- WDR7 (WD repeat domain 7)
- WNT16 (Wnt family member 16)
- ZNF12 (zinc finger protein 12)
- ZNF521 (zinc finger protein 521)
- ZNF569 (zinc finger protein 569)
